Compounds and their targets, Probes & Drugs
Organism: Homo sapiens

(R)-CE3F4: RAPGEF3 (biochemical pActivity 5.38); RAPGEF4 (biochemical pActivity 4.71)
ESI-08: RAPGEF4 (biochemical pActivity 5.08); REP (biochemical pActivity 5.12)
HJC0197: RAPGEF4 (biochemical pActivity 5.23)
MAY0132: RAPGEF4 (biochemical pActivity 6.2)
ESI-05: RAPGEF4 (biochemical pActivity 6.35)
ESI-09: RAPGEF4 (inhibitor; biochemical pActivity 4.78; cellular pActivity 5.36); RAPGEF3 (inhibitor; biochemical pActivity 5.49; cellular pActivity 4.97); ALB (biochemical pActivity 6.82)
HJC0350: RAPGEF4 (inhibitor; biochemical pActivity 6.5)
CD666: RARA (agonist; biochemical pActivity 5.65; cellular pActivity 6.43); RARB (agonist; biochemical pActivity 5.64; cellular pActivity 6.85); RARG (agonist; biochemical pActivity 7.17; cellular pActivity 7.34)
TRIFAROTENE: RARA (agonist; biochemical pActivity 6.3; cellular pActivity 6.3); RARB (agonist; biochemical pActivity 6.9; cellular pActivity 7.36); RARG (agonist; biochemical pActivity 8.11; cellular pActivity 8.4; drug target)
AGN193836: RARA (agonist; biochemical pActivity 8.4)
Ro 41-5253: RARA (antagonist; biochemical pActivity 6.78)
ICX5608855: RARA (antagonist; biochemical pActivity 7.57; cellular pActivity 7.54); RARG (cellular pActivity 5.58); RARB (cellular pActivity 7.26)
YCT-529: RARA (antagonist; cellular pActivity 8.92)
PD084139: RARA (biochemical pActivity 4.7); CYP26A1 (cellular pActivity 8.2)
PD083086: RARA (biochemical pActivity 5.24); RARG (biochemical pActivity 5.99); RARB (biochemical pActivity 7.05)
ER 50891: RARA (biochemical pActivity 7.51)
KCL-286: RARA (biochemical pActivity 7.59; cellular pActivity 7.58); RARB (agonist; biochemical pActivity 8.72; cellular pActivity 8.7); RARG (biochemical pActivity 7.96; cellular pActivity 7.96)
AGN 194078: RARA (biochemical pActivity 7.74); RARG (biochemical pActivity 5.25)
CD367: RARA (biochemical pActivity 8.28); RARG (biochemical pActivity 8.7); RARB (biochemical pActivity 8.52)
CHEMBL133725: RARA (biochemical pActivity 8.66); RARB (biochemical pActivity 6.64); RARG (biochemical pActivity 6.51)
BMS184394: RARA (cellular pActivity 4.78); RARG (inhibitor; cellular pActivity 7.12); RARB (cellular pActivity 6.28)
SR11254: RARA (cellular pActivity 6.16); RARB (cellular pActivity 7.3); RARG (cellular pActivity 8.48)
ICX5608856: RARA (cellular pActivity 6.37)
AGN 193109: RARA (inverse agonist; biochemical pActivity 8.7); RARB (inverse agonist; biochemical pActivity 8.7); RARG (antagonist; biochemical pActivity 8.5)
BMS641: RARB (agonist; biochemical pActivity 8.6)
PD081566: RARB (biochemical pActivity 7.44); RARG (biochemical pActivity 6.37); RARA (biochemical pActivity 5.19)
PD227482: RARB (cellular pActivity 7.5)
BMS 270394: RARG (agonist; biochemical pActivity 6.3)
PALOVAROTENE: RARG (agonist; drug target)
CD2665: RARG (antagonist; biochemical pActivity 7.1)
PD080973: RARG (biochemical pActivity 7.28); RARB (biochemical pActivity 5.91); RARA (biochemical pActivity 5.94)
AGN 192870: RARG (biochemical pActivity 7.38); RARA (biochemical pActivity 6.83); RARB (biochemical pActivity 7.48)
DC 271: RARG (biochemical pActivity 7.68); RARB (biochemical pActivity 7.61); RARA (biochemical pActivity 6.2)
LY2955303: RARG (biochemical pActivity 8.96); RXRA (biochemical pActivity 8.96)
BMS 195614: RARG (cellular pActivity 5.57); RARB (cellular pActivity 6.58); RARA (antagonist; biochemical pActivity 8.7; cellular pActivity 6.57)
AC-261066: RARG (cellular pActivity 6.3); RARA (cellular pActivity 6.2); RARB (agonist; biochemical pActivity 8.0; cellular pActivity 7.25)
RARα antagonist 1: RARG (cellular pActivity 6.4); RARB (cellular pActivity 7.12); RARA (cellular pActivity 8.34)
Dodecyl-Alpha-D-Maltoside: RARG (inhibitor)
Arg-AMS: RARS1 (biochemical pActivity 8.35)
Xanthatin: RAS2 (biochemical pActivity 4.0); KDR (biochemical pActivity 6.42); TXNRD1 (inhibitor)
